# tRNA binding

Organism: Escherichia coli K-12
Source: Gene Ontology annotations
Aspect: molecular function
Evidence codes: EXP inferred from experiment; IBA biological aspect of ancestor; IDA direct assay; IEA electronic annotation; IPI physical interaction; NAS non-traceable author statement

Binding to a transfer RNA.

Genes annotated directly (19):
- trmO (tRNA m(6)t(6)A37 methyltransferase): enables, IDA PMID:25063302
- lysS (lysine--tRNA ligase): enables, IBA
- tmcA (tRNA(Met) cytidine acetyltransferase): enables, IDA PMID:19322199; IEA
- rplP (50S ribosomal subunit protein L16): enables, IDA PMID:6352325
- truA (tRNA pseudouridine(38-40) synthase): enables, IDA PMID:3276686
- hfq (RNA-binding protein Hfq): enables, IDA PMID:18230766
- truB (tRNA pseudouridine(55) synthase): enables, IDA PMID:27849601
- rlmN (23S rRNA m(2)A2503 methyltransferase/tRNA m(2)A37 methyltransferase): enables, IDA PMID:22891362; IEA
- tsaC (L-threonylcarbamoyladenylate synthase): enables, IDA PMID:11206077; IDA PMID:19287007; IBA
- rpsN (30S ribosomal subunit protein S14): enables, IDA PMID:3542041
- yhgF (RNA-binding protein YhgF): enables, EXP PMID:36987847
- lysU (lysyl-tRNA synthetase): enables, IBA
- trmA (tRNA m(5)U54 methyltransferase): enables, IDA PMID:8419334; IBA
- dusC (tRNA-dihydrouridine(16) synthase): enables, IDA PMID:25902496; IEA
- epmA (EF-P-lysine lysyltransferase): enables, IBA
- glyS (glycine--tRNA ligase): enables, IDA PMID:6374618
- arfA (alternative ribosome-rescue factor A): enables, IDA PMID:22857598
- yajQ (nucleotide binding protein YajQ): enables, IDA PMID:12381839
- selB (selenocysteyl-tRNA-specific translation elongation factor): enables, IDA PMID:1939093

Genes annotated directly: enables, IEA (21):
cca, dtd, dusA, dusB, ettA, gltX, ileS, metG, pheS, pheT, pth, rnpA, rph, rplE, rpsG, rpsJ, rpsL, rpsM, thiI, trmH, ygjH

Complexes and other annotated entities (4):
- 50S large ribosomal subunit: enables, NAS PMID:10756104
- Translation initiation factor complex: enables, IPI PMID:2695390
- Phenylalanyl-tRNA synthetase complex: enables, IDA PMID:8003476
- Glycyl-tRNA synthetase complex: enables, IPI PMID:6992865

Identifier: GO:0000049
Parent terms: is a RNA binding
